GO term: positive regulation of acetylcholine biosynthetic process
Species: Rattus norvegicus
Database: Gene Ontology annotations
Description: Any process that activates or increases the frequency, rate or extent of acetylcholine biosynthetic process.
Identifier: GO:1905923
Synonyms: positive regulation of acetylcholine anabolism; positive regulation of acetylcholine biosynthesis; positive regulation of acetylcholine formation; positive regulation of acetylcholine synthesis; up regulation of acetylcholine anabolism; up regulation of acetylcholine biosynthesis
Parent terms: is a positive regulation of biosynthetic process; is a positive regulation of acetylcholine metabolic process; is a regulation of acetylcholine biosynthetic process
Regulates: positively regulates acetylcholine biosynthetic process
Aspect: biological process
Evidence codes: IDA direct assay

Genes annotated directly (1):
- Pebp1 (phosphatidylethanolamine binding protein 1): involved in, IDA PMID:10622376
